# Gemini of Cajal bodies

Organism: Sus scrofa
Source: Gene Ontology annotations
Aspect: cellular component
Evidence codes: IEA electronic annotation

Nuclear bodies frequently found near or associated with Cajal bodies (also called coiled bodies or CBs). Gemini of coiled bodies, or 'gems', are similar in size and shape to CBs, and often indistinguishable under the microscope. Unlike CBs, gems do not contain small nuclear ribonucleoproteins (snRNPs); they contain a protein called survivor of motor neurons (SMN) whose function relates to snRNP biogenesis. Gems are believed to assist CBs in snRNP biogenesis, and to play a role in the etiology of spinal muscular atrophy (SMA).

Genes annotated directly: located in, IEA (9):
DDX20, GEMIN2, GEMIN5, GEMIN6, GEMIN7, HABP4, NPAT, SMN1, ZPR1

Identifier: GO:0097504
Synonyms: Gemini of coiled bodies; Gems
Parent terms: is a nuclear body
